# X-linked agammaglobulinemia

Organism: Drosophila melanogaster
Source: Alliance of Genome Resources disease annotations
Evidence codes: IEA electronic annotation

An agammaglobulinemia that is that has material basis in a mutation in the Bruton's tyrosine kinase (BTK) gene on the X chromosome resulting in X-linked agammaglobulinemia type 1, which is an immunodeficiency characterized by the failure to produce mature B lymphocytes, and associated with a failure of Ig heavy chain rearrangement.

Associated genes (2):
- Btk (Bruton tyrosine kinase): implicated via orthology, IEA based on BTK (Hsa); IEA based on BTK (Hsa), Btk (Mmu)
- Pi3K21B (Pi3K21B): implicated via orthology, IEA based on Pik3r1 (Mmu)

Further genes annotated to more specific terms (1):
- cindr (CIN85 and CD2AP related)

Identifier: DOID:14179
Synonyms: agammaglobulinemia, Bruton tyrosine kinase; agammaglobulinemia, BTK; AGAMMAGLOBULINEMIA, X-LINKED, TYPE 1; Agammaglobulinemia, X-Linked, Type I; AGMX1; Bruton's agammaglobulinaemia
Parent terms: is a X-linked recessive disease; is a agammaglobulinemia
Child terms with annotated genes: immunodeficiency 61 (1)
